Organism: Homo sapiens
Source: Enrichr library PFOCR Pathways 2023
Set type: genes read from a pathway figure of a published paper
Resource: https://pfocr.wikipathways.org/

Genes (10):
- APC (APC regulator of Wnt signaling pathway)
- EGF (epidermal growth factor)
- GSK3B (glycogen synthase kinase 3 beta)
- HGF (hepatocyte growth factor)
- MET (MET proto-oncogene, receptor tyrosine kinase)
- MUC1 (mucin 1, cell surface associated)
- PTEN (phosphatase and tensin homolog)
- SRC (SRC proto-oncogene, non-receptor tyrosine kinase)
- TF (transferrin)
- TRF

Set: PMC5389977 F4
Study: PMC5389977
